familial hemiplegic migraine
Homo sapiens, GenCC gene-disease validity submissions

Identifier: MONDO:0000700

Genes (2):
- ATP1A4 (ATPase Na+/K+ transporting subunit alpha 4): limited (autosomal dominant, PanelApp Australia) PMID:32549268
- SCN1A (sodium voltage-gated channel alpha subunit 1): moderate (autosomal dominant, ClinGen) PMID:16054936 PMID:16921370
